Organism: Mus musculus
Source: Enrichr library TargetScan microRNA 2017
Set type: predicted targets of a microRNA
Resource: http://www.targetscan.org/

Genes (279):
Abcg4, Ablim1, Acly, Acsl6, Adam15, Adamts6, Adcy3, Adgrf2, Ado, Afap1, Agap3, Agpat3, Ammecr1, Ank, Anks1b, Ap4e1, Aplnr, Arfgef2, Arhgap10, Arhgef12, Arid5b, Ark2c, Arpc5l, Asah1, Ash1l,
Atp2b2, Atp9a, Atxn1, Bad, Bbc3, Bcl11b, Bcl7a, Bicdl1, Bin1, Bptf, C15ORF48, C22ORF46, C2ORF74, C5ORF38, Cacnb2, Cadm2, Calb1, Camta1, Cavin4, Cbx2, Ccbe1, Ccdc184, Ccdc47, Ccm2l, Cd83,
Cdh5, Cdk19, Cdx2, Cep19, Cers3, Cfap97, Chd6, Chl1, Cited2, Ckap2l, Clns1a, Cmtm4, Cmya5, Cnn3, Cnnm2, Cops7b, Crcp, Crebzf, Csnk1g2, Ctcfl, Ctxn2, Cux1, Cxcr1, Cxcr5, Dclk1,
Dctn5, Dhrs13, Dicer1, Dnah2, Dpy19l1, Drp2, Dsel, E2f3, Eef2kmt, Eeig2, Egr2, Egr3, Eid2b, Eif4h, Elmod2, Emid1, Ephb2, Erc2, Espn, Etnk1, Etnk2, Fam131a, Fam13c, Fam168b, Fam20b,
Fam53b, Fap, Farp1, Faxc, Fbxo30, Fgf14, Fhod1, Fignl2, Flnb, Fosl2, Foxc1, Foxo1, Rufy3, GALNT8, Gigyf1, Gipc2, Gjd3, Gorab, Gpd2, Gpr61, Grk2, Gxylt1, H2ac6, Heg1, Hes5,
Hnrnpul2, Cpd, Hoxb8, Hoxd10, Hr, Hycc2, Il21r, Il33, Inhbb, Inhbe, Iqgap3, Jag2, Kansl1, Kazn, Kbtbd11, Kcne4, Kcnj16, Kl, Klf16, Ksr1, Lifr, Lima1, Tbx1, Lrp8, Lrrc20,
Lypd3, Lyz1, Macc1, Macroh2a2, Magi2, Map2k7, Map3k7cl, Mapk4, Marchf1, Mark1, Mark2, Mmaa, Mpdu1, Mplkip, Mrtfa, Mtfmt, Myo10, Nat8l, Nebl, Nek6, Nfasc, Nfyb, Nhlrc3, Nkain1, Nsd2,
Nudcd3, Osr1, Otogl, Pak5, Pakap, Pde11a, Pdia6, Pebp4, Peg3, Pex12, Pex14, Pigc, Pik3r5, Pla2g5, Plag1, Plk2, Polr2h, Pou2f1, Ppfia3, Ppfibp1, Ppic, Ppm1k, Ppp1r12b, Prdx6, Mbp,
Prickle2, Prpf4b, Prr16, Prr29, Ptges3, Ptprb, Purb, Purg, Rab14, Rab1b, Raver2, Rbak, Rbmxl2, Rhcg, Ric1, Rnf144a, Rps19bp1, Rptor, Rpusd4, Rsbn1l, Sar1b, Sema6a, Sema6d, Serinc5, Serp2,
Setd2, Setd7, Shtn1, Skp1, Slc12a5, Slc25a46, Slc4a7, Slc6a13, Slc6a17, Slco2a1, Smg6, Snx19, Sox2, Sox3, Sp8, Srgap3, Srsf10, Srsf3, Ssh2, Stra6, Strn, Stx1b, Stx3, SULT1A3, SULT1A4,
Sult4a1, Synj2bp, Tcf4, Tdrp, Tent5a, Tent5c, Tinagl1, Tln2, Tmem107, Tor1aip1, Trak1, Tshz3, Tspan18, Usp38, Vdr, Vma21, Vti1a, Wnt3a, Wwtr1, Xylt1, Yif1b, Zdhhc20, Zfand3, Zfp12, Zfp36l2,
Zfp62, Zfp82, Zhx3, Zic1

Gene set: mmu-miR-718
